deoxyribose-phosphate aldolase activity
Homo sapiens, Gene Ontology annotations

Catalysis of the reaction: 2-deoxy-D-ribose 5-phosphate = D-glyceraldehyde 3-phosphate + acetaldehyde.

Identifier: GO:0004139
Parent terms: is a aldehyde-lyase activity
Aspect: molecular function
Evidence codes: IBA biological aspect of ancestor; IDA direct assay; IEA electronic annotation; TAS traceable author statement

Genes annotated directly (1):
- DERA (deoxyribose-phosphate aldolase): enables, IDA PMID:9226884; TAS; IEA; IBA
